Malpighian tubule main body primordium
Drosophila melanogaster, Alliance of Genome Resources curated wild-type expression

A(n) primordium that develops into some embryonic posterior Malpighian tubule. It develops from some Malpighian tubule primordium.

Identifier: FBbt:00005501
Parent terms: is a developing embryonic structure; is a primordium; is a posterior ectoderm derivative; part of late extended germ band embryo; part of dorsal closure embryo

Genes expressed here (18):
- ATPsynF (ATP synthase, subunit F): (embryonic stage 12, RNA in situ); (embryonic stage 11, RNA in situ)
- CenB1A (Centaurin beta 1A): (embryonic stage 11, RNA in situ); (embryonic stage 12, RNA in situ)
- CG1463 (uncharacterized protein): (embryonic stage 12, RNA in situ); (embryonic stage 11, RNA in situ)
- CG14968 (uncharacterized protein): (embryonic stage 11, RNA in situ); (embryonic stage 12, RNA in situ)
- CG31100 (uncharacterized protein): (embryonic stage 12, RNA in situ); (embryonic stage 11, RNA in situ)
- CG31121 (uncharacterized protein): (embryonic stage 11, RNA in situ); (embryonic stage 12, RNA in situ)
- CG32500 (uncharacterized protein): (embryonic stage 12, RNA in situ); (embryonic stage 11, RNA in situ)
- CG32857 (uncharacterized protein): (embryonic stage 11, RNA in situ); (embryonic stage 12, RNA in situ)
- CG33502 (uncharacterized protein): (embryonic stage 11, RNA in situ); (embryonic stage 12, RNA in situ)
- CG4972 (uncharacterized protein): (embryonic stage 12, RNA in situ); (embryonic stage 11, RNA in situ)
- ct (cut): (embryonic stage 12, RNA in situ); (embryonic stage 12, immunohistochemistry) PMID:10502111; 2 more
- Egfrap (EGFR adaptor protein): (embryonic stage 11, RNA in situ); (embryonic stage 12, RNA in situ)
- fkh (fork head): (embryonic stage 12, RNA in situ); (embryonic stage 11, RNA in situ)
- neo (neyo): (embryonic stage 11, RNA in situ); (embryonic stage 12, RNA in situ)
- Ptx1 (Ptx1): (embryonic stage 12, RNA in situ); (embryonic stage 11, RNA in situ)
- sob (sister of odd and bowl): (embryonic stage 11, RNA in situ); (embryonic stage 12, RNA in situ)
- SppL (Signal peptide peptidase-like): (embryonic stage 11, RNA in situ); (embryonic stage 12, RNA in situ)
- st (scarlet): (embryonic stage 12, RNA in situ); (embryonic stage 11, RNA in situ)
